# lysophosphatidic acid acyltransferase activity

Organism: Rattus norvegicus
Source: Gene Ontology annotations
Aspect: molecular function
Evidence codes: IBA biological aspect of ancestor; IEA electronic annotation; ISO sequence orthology

Catalysis of the transfer of acyl groups from an acyl-CoA to lysophosphatidic acid to form phosphatidic acid.

Genes annotated directly (5):
- Abhd5 (abhydrolase domain containing 5, lysophosphatidic acid acyltransferase): enables, IBA; IEA; ISO
- Agpat3 (1-acylglycerol-3-phosphate O-acyltransferase 3): enables, IEA; ISO
- Agpat4 (1-acylglycerol-3-phosphate O-acyltransferase 4): enables, ISO
- Pnpla3 (patatin like domain 3, 1-acylglycerol-3-phosphate O-acyltransferase): enables, IEA; ISO
- Sh3glb1 (SH3 domain -containing GRB2-like endophilin B1): enables, ISO

Genes annotated directly: enables, IBA (5):
Abhd8, Lpcat1, Lpcat2, Lpcat2b, Lpcat4

Further genes annotated to more specific terms (7):
Agpat1, Agpat2, Agpat5, Gpat2, Gpat3, Lclat1, Mboat2

Identifier: GO:0042171
Synonyms: LPAAT activity
Parent terms: is a lysophospholipid acyltransferase activity
Child terms with annotated genes: 1-acylglycerol-3-phosphate O-acyltransferase activity (13)
